oxytocin signaling pathway
Homo sapiens, Rat Genome Database Pathway Ontology annotations

The peptide hormone oxytocin plays a central role in parturition, lactation and sexual behavior.

Identifier: PW:0000494
Parent terms: is a peptide and protein hormone signaling pathway
Evidence codes: ISO sequence orthology; TAS traceable author statement

Genes annotated directly (4):
- GNA11 (G protein subunit alpha 11): TAS PMID:14624682
- GNAQ (G protein subunit alpha q): TAS PMID:14624682
- OXT (oxytocin/neurophysin I prepropeptide): TAS PMID:14624682; ISO PMID:15821089
- OXTR (oxytocin receptor): TAS PMID:14624682; ISO PMID:15821089
